Renal Glomerular Protein Deposits MP:0020518
Mus musculus, Enrichr library MGI Mammalian Phenotype Level 4 2024

Set type: genes associated with a phenotype
Resource: http://www.informatics.jax.org/

Genes (12):
- Apela (apelin receptor early endogenous ligand)
- C4a (complement C4A)
- Cfh (complement component factor h)
- Cfi (complement component factor i)
- Clu (clusterin)
- Fas (Fas cell surface death receptor)
- Fcgr2b (Fc receptor, IgG, low affinity IIb)
- INS
- Lepr (leptin receptor)
- Lyn (Lyn proto-oncogene, Src family tyrosine kinase)
- Ncf2 (neutrophil cytosolic factor 2)
- Tns2 (tensin 2)
